# Aicardi syndrome

Organism: Homo sapiens
Source: Enrichr library Rare Diseases GeneRIF Gene Lists
Set type: genes associated with a disease
Resource: https://www.ncbi.nlm.nih.gov/gene/about-generif

Genes (36):
- SAMHD1 (SAM and HD domain containing deoxynucleoside triphosphate triphosphohydrolase 1)
- EXO1 (exonuclease 1)
- KCNQ2 (potassium voltage-gated channel subfamily Q member 2)
- WRN (WRN RecQ like helicase)
- PCDH19 (protocadherin 19)
- USP18 (ubiquitin specific peptidase 18)
- RNASEH2B (ribonuclease H2 subunit B)
- WWOX (WW domain containing oxidoreductase)
- COL4A1 (collagen type IV alpha 1 chain)
- ADA2 (adenosine deaminase 2)
- EPG5 (ectopic P-granules 5 autophagy tethering factor)
- PCDH12 (protocadherin 12)
- ADAR (adenosine deaminase RNA specific)
- STING1 (stimulator of interferon response cGAMP interactor 1)
- RBX1 (ring-box 1)
- CCL5 (C-C motif chemokine ligand 5)
- CGAS (cyclic GMP-AMP synthase)
- CDKL5 (cyclin dependent kinase like 5)
- ISG15 (ISG15 ubiquitin like modifier)
- CUL4A (cullin 4A)
- EEF1A1 (eukaryotic translation elongation factor 1 alpha 1)
- RIGI (RNA sensor RIG-I)
- RNASEH2A (ribonuclease H2 subunit A)
- HCN1 (hyperpolarization activated cyclic nucleotide gated potassium channel 1)
- TEAD1 (TEA domain transcription factor 1)
- RNASEH2C (ribonuclease H2 subunit C)
- ADARB1 (adenosine deaminase RNA specific B1)
- ARX (aristaless related homeobox)
- OCLN (occludin)
- RNASEL (ribonuclease L)
- AHI1 (Abelson helper integration site 1)
- IL6 (interleukin 6)
- IFI16 (interferon gamma inducible protein 16)
- CXCL10 (C-X-C motif chemokine ligand 10)
- TREX1 (three prime repair exonuclease 1)
- IFIH1 (interferon induced with helicase C domain 1)
